Organism: Rattus norvegicus
Source: Rat Genome Database disease ontology annotations
Evidence codes: ISO sequence orthology

Genes annotated directly (2):
- Abcc8 (ATP binding cassette subfamily C member 8): ISO from ClinVar PMID:16613899
- Neu1: ISO from CTD; ISO from OMIM; ISO from ClinVar PMID:10767332

Disease: Neuraminidase Deficiency
Identifier: DOID:9008118
Synonyms: AUTOSOMAL RECESSIVE NEU1-RELATED DISORDERS; glycoprotein neuraminidase deficiencies; glycoprotein neuraminidase deficiency; lipomucopolysaccharidosis; ML I; mucolipidoses type I
Parent terms: is a glycoproteinosis
